Compound: butyl 4-(pyrazine-2-amido)benzoate
Species: Homo sapiens
Database: Probes & Drugs

Targets (4):
- AMPC: biochemical pActivity 6.2
- HPGD (15-hydroxyprostaglandin dehydrogenase): biochemical pActivity 4.8
- MAPT (microtubule associated protein tau): biochemical pActivity 5.15
- RAB9A (RAB9A, member RAS oncogene family): biochemical pActivity 5.55
